regulation of muscle contraction
Danio rerio, Gene Ontology annotations

Any process that modulates the frequency, rate or extent of muscle contraction.

Identifier: GO:0006937
Parent terms: is a regulation of muscle system process
Regulates: regulates muscle contraction
Child terms with annotated genes: regulation of smooth muscle contraction (11); regulation of striated muscle contraction (12); positive regulation of muscle contraction (9)
Aspect: biological process
Evidence codes: IEA electronic annotation

Genes annotated directly: involved in, IEA (4):
- tnnt2b (troponin T type 2b (cardiac))
- tnnt2e (troponin T2e, cardiac)
- tnnt3a (troponin T type 3a (skeletal, fast))
- tnnt3b (troponin T type 3b (skeletal, fast))

Further genes annotated to more specific terms (23):
mylka, pkd2, casq1b, adra2db, wtip, strip2, si:dkey-28b4.8, chrm3a, calhm5.1, obscna, tmem161b, ttn.1, desma, nmu, edn2, spx, adra2c, rnf207b, casq1a, setd3, oxtrb, si:ch211-202p1.5, oxtra
